Cell type: Leukocytes, Kidney
Species: Homo sapiens
Database: singleCellBase
Papers: Single-cell transcriptomics reveals gene expression dynamics of Human fetal kidney development
Tissue: Kidney

Markers, PMID 30789893 (5):
CD37, CD48, IFI30, IL1B, ITGB2
